Umbilical Vein Stenosis MP:0012303
Mus musculus, Enrichr library MGI Mammalian Phenotype Level 4 2024

Set type: genes associated with a phenotype
Resource: http://www.informatics.jax.org/

Genes (9):
Psph Chst11 Zmynd11 Traf6 TP53BP2 Adm Slc25a20 Atp11a Pam
